# increased phosphorylation of RNA polymerase II C-terminal domain threonine 4 residues during vegetative growth

Organism: Schizosaccharomyces pombe
Source: PomBase single-locus phenotype annotations

A cellular process phenotype observed in the vegetative growth phase of the life cycle in which the phosphorylation of the threonine residue at position 4 the C-terminal domain of RNA polymerase II occurs to a greater extent than normal.

Genes whose perturbation gives this phenotype (1):
- dis2 (type 1 serine/threonine-protein phosphatase catalytic subunit Dis2): dis2delta (deletion, Western blot assay) PMID:30282034; dis2delta (deletion, Chromatin immunoprecipitation experiment) PMID:30282034; dis2-11 (amino_acid_mutation, Not assayed or wild type, Western blot assay) PMID:30282034

Identifier: FYPO:0007534
Synonyms: increased phosphorylation of RNA polymerase II CTD threonine 4 residues during vegetative growth
Parent terms: is a increased protein phosphorylation during vegetative growth; is a abnormal RNA polymerase II C-terminal domain phosphorylation
